# renal tubule development

Organism: Canis lupus familiaris
Source: Gene Ontology annotations
Aspect: biological process
Evidence codes: IEA electronic annotation

The progression of the renal tubule over time from its formation to the mature form. A renal tubule is a tube that filters, re-absorbs and secretes substances to rid an organism of waste and to play a role in fluid homeostasis.

Genes annotated directly (1):
- PRICKLE1 (prickle planar cell polarity protein 1): involved in, IEA

Further genes annotated to more specific terms (29):
LOC489516, LGR4, GREM1, TFAP2B, BMP4, FGF1, PKD2, WT1, HS3ST3A1, LHX1, SOX9, OSR1, CALB1, GATA3, IRX3, GDNF, NOTCH2, HEYL, JAG1, AQP1, WNT11, HES5, PAX8, NOG, NOTCH1,
COL4A1, WNK4, POU3F3, KIF26B

Identifier: GO:0061326
Parent terms: is a tube development; is a epithelium development; part of renal system development
Child terms with annotated genes: renal tubule morphogenesis (21); nephron tubule development (28)
